Organism: Homo sapiens
Source: Rat Genome Database disease ontology annotations
Evidence codes: IAGP association of genotype and phenotype

Genes annotated directly (1):
- MECR (mitochondrial trans-2-enoyl-CoA reductase): IAGP from ClinVar; IAGP from OMIM; IAGP from ClinVar PMID:17576681; 3 more

Disease: childhood-onset dystonia with optic atrophy and basal ganglia abnormalities
A dystonia that is characterized by characterized by onset of involuntary movements in the first decade of life and that has material basis in homozygous or compound heterozygous mutation in the MECR gene on chromosome 1p35. Optic atrophy develops around the same time or slightly later.
Identifier: DOID:0081419
Synonyms: DYSTONIA 29, CHILDHOOD-ONSET; DYT29; DYTOABG; MECR-related neurologic disorder; MEPAN syndrome; mitochondrial enoyl CoA reductase protein-associated neurodegeneration
Parent terms: is a autosomal recessive disease; is a dystonia; is a optic atrophy; is a basal ganglia disease
